Term: ICD10:I7
Species: Homo sapiens
Database: DISEASES (Jensen lab), knowledge channel; confidence from 1 to 5

Genes annotated directly (1):
- SCN9A (sodium voltage-gated channel alpha subunit 9): confidence 5, MedlinePlus

Genes annotated directly: confidence 4, UniProtKB-KW (16):
LOX, TGFB2, CETP, MFAP5, ABCA1, LPA, FOXE3, APOA1, COL3A1, RSAD2, LDLRAP1, IPO8, APOB, BGN, THSD4, APOBR

Genes annotated directly: confidence 5, MedlinePlus | confidence 4, UniProtKB-KW (8):
- MYH11 (myosin heavy chain 11)
- SMAD3 (SMAD family member 3)
- TGFBR2 (transforming growth factor beta receptor 2)
- MYLK (myosin light chain kinase)
- ACTA2 (actin alpha 2, smooth muscle)
- TGFBR1 (transforming growth factor beta receptor 1)
- PRKG1 (protein kinase cGMP-dependent 1)
- FBN1 (fibrillin 1)
